Organism: Homo sapiens
Source: Enrichr library DepMap WG CRISPR Screens Broad CellLines 2019
Set type: genes whose CRISPR knockout reduces the fitness of a cancer cell line
Resource: https://depmap.org/

Genes (349):
NCOA4, NPIPA5, CLK2, CAPN9, DSCC1, WDR86, OVGP1, IQCC, SFR1, CLK4, GOLGA6B, VPS54, FANCA, H2AC18, LRP8, PCM1, ASNS, HOXD13, ATIC, WDR93, PRAMEF5, SLC16A1, MAIP1, TSC2, LDB1,
MICOS13, MTHFD1, SHE, UBL4B, DYNC1LI2, COPS9, DERL2, H2AC14, GABPB1, BRIP1, NCR3LG1, PCMTD2, ZFYVE21, TRMT61B, HAPLN1, ACD, EXO1, ANKS6, KRTCAP2, KPNA2, ARPC2, PCNT, ATP5F1A, NEK2, TRMT10C,
CDH26, SUPT20H, C11orf68, RRAGA, PFDN4, HSPA8, DDN, TIMM8B, ME2, WASHC2C, MEN1, EMC2, TAF13, MYO18A, SYT15, HSD11B1, MED23, MZF1, DUSP3, OR2A1, GOLGA6L10, TXNDC17, ARPC5, P3H1, NEUROG3,
CSH2, ARHGAP11B, COX6A2, IRS2, CD1D, MED25, FANCG, TMEM183A, PDS5B, FRG1, PROCA1, TRMT61A, DLST, EPS8L3, RASEF, SEPHS1, KIF18B, DUSP12, MIB1, KLHL7, ABT1, UCHL5, TMED10, H1-4, ASPM,
OSBP, H4C15, TNXB, KIF2C, KRTDAP, FBXW11, ZMIZ1, MTF1, RBM15, HCAR1, FAM120A2P, DNM1, CCDC144NL, TRIM28, ZC3H13, PSG8, FH, CRAMP1, C12orf56, TM9SF3, UPF3A, ASF1A, ADSS2, PIF1, ELP4,
BCL2, MRPL48, KHDRBS1, DMRTA2, VWA1, ZFYVE19, PLPPR5, COX20, RAB18, COG6, LRRC3, PSAT1, WRAP73, SCAF8, RFC1, SLC27A2, POLG, ARID3A, CHAMP1, GATA3, PHOX2A, BLTP2, REXO2, PHOX2B, TP53BP1,
HMCES, COX11, FANCC, GPR61, TMEM82, SYNCRIP, FAAP24, DHX35, CCAR2, LCE3A, MATN1, SKOR2, IGF1R, ZACN, LSM10, UNC45B, NXT1, STMN1, VDAC2, CD58, SIVA1, PPME1, WSB2, B3GNT4, SOX11,
OTX1, PLEKHG4B, SPR, PFAS, STRA13, PDCD6IP, TULP1, GPATCH2, MYT1, ANXA9, SLC4A1AP, ZNF728, HS6ST1, LRRC75A, APC, ART1, GBP3, GATC, DAXX, GLTP, CS, CARM1, PTTG1, PPP2R2A, HOXD11,
DCAF6, AKR7A3, WDR83OS, PALM, ANKRD31, USP17L5, ASCL5, GSTM4, SLC2A1, PHF23, MINDY1, MZT2A, SAP130, KCTD10, RASGRP1, MARCHF5, NAIP, MMACHC, THAP3, CEP55, PDS5A, MED24, GOLPH3L, BRD1, KLHDC8A,
NEU2, DUSP10, TRIT1, TUBD1, RXRG, ABCG1, OXA1L, CEBPA, ESPN, PAPOLA, CDC25A, TMT1A, AMBRA1, BRD8, HNRNPA1L2, CENPP, E2F3, GGT1, SMARCA5, DHX38, OBSL1, NBPF15, SYPL2, CHP1, RBM5,
HK2, BOLA2, MSL1, STK39, PEF1, ABCB10, OR1E2, CIAO2A, BTAF1, ZNF646, NRBF2, CAMKK2, FLII, RILPL2, GARIN1A, ZCCHC2, PDCL, YOD1, MSRB1, SMCHD1, GREM1, FANCF, NSMCE4A, FPGS, MIER1,
FANCM, H2BC18, SLC35G6, ZC3H3, TM2D1, ATP13A1, COX6A1, CTNNBIP1, TSACC, HSPA6, COP1, GET4, UBE2Q2P16, NPAS4, UBE2S, CHRNG, CBLN1, IBA57, THBS2, PHC2, MGA, OR4N2, FXYD1, HSP90AB1, SMG8,
CYB5R4, GSTA2, SAMD4B, TADA2B, KRTAP10-1, MGAT1, TFAP4, MMP17, ZFR, GPI, TPBGL, DSTYK, SMARCC1, OVCA2, RAB7A, KRTAP4-7, TMEM201, OR2T2, CYB561D1, DHRS7B, MYCN, MINDY2, KMT2B, STN1, PTMA,
ARF6, BAZ1B, WDR59, MBTD1, UXS1, LIMS1, OR8H3, DYNLT1, TSSK3, ATP6V0D1, TEFM, UCN, C8orf33, ATP6V0A1, VPS35L, CR1L, MIEN1, OR8A1, USP24, KRT6A, ZFP36L2, SPICE1, HAPLN2, AGBL4

Gene list: LA-N-2
